Set: mmu-miR-3470b
Species: Mus musculus
Database: Enrichr library miRTarBase 2017
Set type: experimentally supported targets of a microRNA
Resource: http://mirtarbase.mbc.nctu.edu.tw/

Genes (117):
- Ap5z1 (adaptor-related protein complex 5, zeta 1 subunit)
- Prdm2 (PR domain containing 2, with ZNF domain)
- Lrrc3 (leucine rich repeat containing 3)
- Ncoa7 (nuclear receptor coactivator 7)
- Il11 (interleukin 11)
- Cd300lf (CD300 molecule like family member F)
- Timm17b (translocase of inner mitochondrial membrane 17b)
- Cd8b1 (CD8 subunit beta 1)
- Slc6a2 (solute carrier family 6 (neurotransmitter transporter, noradrenalin), member 2)
- Tmem245 (transmembrane protein 245)
- Nav1 (neuron navigator 1)
- Pla2g7 (phospholipase A2, group VII (platelet-activating factor acetylhydrolase, plasma))
- Mpv17 (MpV17 mitochondrial inner membrane protein)
- C1ORF74
- Was (Wiskott-Aldrich syndrome)
- Rpl23 (ribosomal protein L23)
- Sppl2a (signal peptide peptidase like 2A)
- Ca5a (carbonic anhydrase 5A)
- Sgpp2 (sphingosine-1-phosphate phosphatase 2)
- Inip (INTS3 and NABP interacting protein)
- Aida (axin interactor, dorsalization associated)
- Taf1 (TATA-box binding protein associated factor 1)
- Rad51c (RAD51 paralog C)
- Zmym2 (zinc finger, MYM-type 2)
- Gng2 (guanine nucleotide binding protein (G protein), gamma 2)
- Gabpb1 (GA repeat binding protein, beta 1)
- Sass6 (SAS-6 centriolar assembly protein)
- Rnf168 (ring finger protein 168)
- Sfn (stratifin)
- Fxn (frataxin)
- Taf1a (TATA-box binding protein associated factor, RNA polymerase I, A)
- Eci1 (enoyl-Coenzyme A delta isomerase 1)
- Slc23a1 (solute carrier family 23 (nucleobase transporters), member 1)
- Gga2 (golgi associated, gamma adaptin ear containing, ARF binding protein 2)
- Pla2g2d (phospholipase A2, group IID)
- Fsd1l (fibronectin type III and SPRY domain containing 1-like)
- Bckdk (branched chain ketoacid dehydrogenase kinase)
- Dtx3l (deltex 3-like, E3 ubiquitin ligase)
- Nbl1 (NBL1, DAN family BMP antagonist)
- Tns4 (tensin 4)
- Mob3c (MOB kinase activator 3C)
- Iws1 (IWS1, SUPT6 interacting protein)
- Nfatc2ip (nuclear factor of activated T cells, cytoplasmic, calcineurin dependent 2 interacting protein)
- Sap18 (Sin3A-associated polypeptide 18)
- Nucleolin (nucleolin multifunctional protein)
- Tspyl5 (testis-specific protein, Y-encoded-like 5)
- Denr (density-regulated protein)
- Dnal1 (dynein, axonemal, light chain 1)
- Psmb11 (proteasome (prosome, macropain) subunit, beta type, 11)
- C4ORF46
- METTL2A
- Gimap1 (GTPase, IMAP family member 1)
- Zyg11b (zyg-ll family member B, cell cycle regulator)
- Hemk2 (HemK methyltransferase 2, ETF1 glutamine and histone H4 lysine)
- Elf1 (E74 like ETS transcription factor 1)
- Ccdc78 (coiled-coil domain containing 78)
- Mtrr (5-methyltetrahydrofolate-homocysteine methyltransferase reductase)
- Clmn (calmin)
- Glrx2 (glutaredoxin 2)
- Adam28 (a disintegrin and metallopeptidase domain 28)
- Crtc3 (CREB regulated transcription coactivator 3)
- Madd (MAP-kinase activating death domain)
- Cog7 (component of oligomeric golgi complex 7)
- C17ORF75
- Ybx1 (Y box protein 1)
- Tcea1 (transcription elongation factor A (SII) 1)
- Rpl7l1 (ribosomal protein L7-like 1)
- Nudt19 (nudix hydrolase 19)
- Lhx9 (LIM homeobox protein 9)
- Ttc9c (tetratricopeptide repeat domain 9C)
- Asxl2 (ASXL transcriptional regulator 2)
- Samd8 (sterile alpha motif domain containing 8)
- Pik3c2a (phosphatidylinositol-4-phosphate 3-kinase catalytic subunit type 2 alpha)
- F10 (coagulation factor X)
- Dbt (dihydrolipoamide branched chain transacylase E2)
- ZNF471
- Aoc3 (amine oxidase, copper containing 3)
- Dlgap5 (DLG associated protein 5)
- Uvssa (UV stimulated scaffold protein A)
- Vps72 (vacuolar protein sorting 72)
- Ctsa (cathepsin A)
- Fbxo22 (F-box protein 22)
- Slc2a10 (solute carrier family 2 (facilitated glucose transporter), member 10)
- Kcna4 (potassium voltage-gated channel, shaker-related subfamily, member 4)
- Serpine1 (serine (or cysteine) peptidase inhibitor, clade E, member 1)
- Rapgef4 (Rap guanine nucleotide exchange factor (GEF) 4)
- ZNF226
- Dkc1 (dyskeratosis congenita 1, dyskerin)
- Polr3f (polymerase (RNA) III (DNA directed) polypeptide F)
- Mau2 (MAU2 sister chromatid cohesion factor)
- Veph1 (ventricular zone expressed PH domain-containing 1)
- Ddx55 (DEAD box helicase 55)
- Vsx1 (visual system homeobox 1)
- Rprd1a (regulation of nuclear pre-mRNA domain containing 1A)
- Tprkb (Tp53rk binding protein)
- Ciapin1 (cytokine induced apoptosis inhibitor 1)
- Chrnb4 (cholinergic receptor, nicotinic, beta polypeptide 4)
- Cd300a (CD300A molecule)
- Arhgef9 (CDC42 guanine nucleotide exchange factor 9)
- Gnal (guanine nucleotide binding protein, alpha stimulating, olfactory type)
- Krr1 (KRR1 small subunit processome component)
- Lypla1 (lysophospholipase 1)
- Nol10 (nucleolar protein 10)
- Abcd4 (ATP-binding cassette, sub-family D member 4)
- Chek2 (checkpoint kinase 2)
- Zfp553 (zinc finger protein 553)
- Xcr1 (chemokine (C motif) receptor 1)
- Opa3 (optic atrophy 3)
- Slc10a1 (solute carrier family 10 (sodium/bile acid cotransporter family), member 1)
- Psmd9 (proteasome (prosome, macropain) 26S subunit, non-ATPase, 9)
- Smurf2 (SMAD specific E3 ubiquitin protein ligase 2)
- Svopl (SV2 related protein homolog (rat)-like)
- Rab27a (RAB27A, member RAS oncogene family)
- Hccs (holocytochrome c synthetase)
- Dcp2 (decapping mRNA 2)
- Camk4 (calcium/calmodulin-dependent protein kinase IV)
- Lmbrd1 (LMBR1 domain containing 1)
